Gene list: NUDT21
Species: Homo sapiens
Database: Harmonizome dataset NURSA Protein-Protein Interactions
Description: nudix (nucleoside diphosphate linked moiety X)-type motif 21. The protein encoded by this gene is one subunit of a cleavage factor required for 3' RNA cleavage and polyadenylation processing. The interaction of the protein with the RNA is one of the earliest steps in the assembly of the 3' end processing complex and facilitates the recruitment of other processing factors. This gene encodes the 25kD subunit of the protein complex, which is composed of four polypeptides. [provided by RefSeq, Jul 2008] (NCBI Entrez Gene Database, 11051)
Link: http://www.ncbi.nlm.nih.gov/gene/11051
Set type: interacting protein
Association: protein-protein associations by co-occurrence of proteins in complexes recovered using IP-MS
Measurement: protein complex by immuno-precipitation followed by mass spectrometry

Genes (3):
- CPSF6 (cleavage and polyadenylation specific factor 6)
- CPSF7 (cleavage and polyadenylation specific factor 7)
- P3H1 (prolyl 3-hydroxylase 1)
